# Human papillomavirus 126 hypothetical protein (gene: HpV126gp4)

Organism: Homo sapiens
Source: Enrichr library Virus-Host PPI P-HIPSTer 2020
Set type: human proteins that interact, or are predicted to interact, with a virus or viral protein
Resource: http://phipster.org/

Genes (39):
- ARHGEF11 (Rho guanine nucleotide exchange factor 11)
- ARHGEF4 (Rho guanine nucleotide exchange factor 4)
- ATM (ATM serine/threonine kinase)
- BAG3 (BAG cochaperone 3)
- BRD4 (bromodomain containing 4)
- BRDT (bromodomain testis associated)
- CD8A (CD8 subunit alpha)
- CDK2 (cyclin dependent kinase 2)
- CSNK2A1 (casein kinase 2 alpha 1)
- CTNNB1 (catenin beta 1)
- DAAM1 (dishevelled associated activator of morphogenesis 1)
- DIAPH1 (diaphanous related formin 1)
- ENAH (ENAH actin regulator)
- EVL (Enah/Vasp-like)
- EZR (ezrin)
- FASLG (Fas ligand)
- FMNL1 (formin like 1)
- FN1 (fibronectin 1)
- GRB2 (growth factor receptor bound protein 2)
- GSK3B (glycogen synthase kinase 3 beta)
- HSP90AA1 (heat shock protein 90 alpha family class A member 1)
- LRRK2 (leucine rich repeat kinase 2)
- PDE4D (phosphodiesterase 4D)
- SFN (stratifin)
- SRC (SRC proto-oncogene, non-receptor tyrosine kinase)
- SRPK2 (SRSF protein kinase 2)
- STAT1 (signal transducer and activator of transcription 1)
- STAT3 (signal transducer and activator of transcription 3)
- SYVN1 (synoviolin 1)
- U2AF2 (U2 small nuclear RNA auxiliary factor 2)
- VARS1 (valyl-tRNA synthetase 1)
- WASF1 (WASP family member 1)
- YLPM1 (YLP motif containing 1)
- YWHAB (tyrosine 3-monooxygenase/tryptophan 5-monooxygenase activation protein beta)
- YWHAE (tyrosine 3-monooxygenase/tryptophan 5-monooxygenase activation protein epsilon)
- YWHAG (tyrosine 3-monooxygenase/tryptophan 5-monooxygenase activation protein gamma)
- YWHAH (tyrosine 3-monooxygenase/tryptophan 5-monooxygenase activation protein eta)
- YWHAQ (tyrosine 3-monooxygenase/tryptophan 5-monooxygenase activation protein theta)
- YWHAZ (tyrosine 3-monooxygenase/tryptophan 5-monooxygenase activation protein zeta)
